Organism: Homo sapiens
Source: Harmonizome dataset DisGeNET Gene-Phenotype Associations
Set type: phenotype
Association: gene-phenotype associations curated from genetic association studies
Measurement: genetic association by data aggregation from genome-wide association and other genetic association studies

Genes (10):
LCN1 ARID3B MPO HHIP DNAH5 PPM1K CXCL8 IL10 TSPO HTR3A

Gene set: Hyperdistention
Link: https://www.disgenet.org/browser/0/1/0/C0020449
